Gene set: TG(18:3(6Z,9Z,12Z)/22:6(4Z,7Z,10Z,13Z,16Z,19Z)/20:2n6)
Species: Homo sapiens
Database: Harmonizome dataset HMDB Metabolites of Enzymes
Link: http://www.hmdb.ca/metabolites/HMDB53238
Set type: metabolite
Association: protein-metabolite associations by manual literature curation
Measurement: association by literature curation

Genes (34):
APOA1, APOA4, APOA5, APOB, APOC3, APOE, CD36, CEL, CES1, CETP, CPT1A, CPT1B, CPT2, DGAT1, DGAT2, LIPA, LIPC, LIPE, LIPF, LIPG, LPL, MGLL, MOGAT1, MOGAT2, MOGAT3,
MTTP, P4HB, PLB1, PNLIP, PNLIPRP1, PNLIPRP2, PNPLA3, PNPLA4, SLC27A1
